Transcription factor: MTERF3 (mitochondrial transcription termination factor 3)
Species: Homo sapiens
Database: ChEA3 tissue library, circulatory
Content: genes co-expressed with the factor in samples of this tissue

Co-expressed genes (300):
TDP2, RPF1, NOP58, ZNF57, CCDC77, ZNF670, CEBPZ, DDX20, LGALS2, GON7, IMMP1LP2, UTP3, MRPL32, NUFIP1, TTC27, ZNF165, RINT1, KBTBD8, H2BW2, GLMN, TNFRSF18, PRKCQ, AC005517.3, RP11-497K15.1, HLA-DRB2,
RP11-577H5.1, RP3-323K23.3, LSM3P3, RP11-183C12.1, RPP38, RP11-262M14.2, BCRP3, ADGRG4, RPL38P4, CRIP1P4, FAM209B, IPMKP1, MRPS21P3, RP11-502F1.2, CTSG, RP13-483F6.2, GZMM, XXBAC-BCX105G6.12, RAC1P1, PPIAP20, RP5-1053E7.2, AC104843.4, TRGV2, SLC25A41, MYL11,
CYP2D7, RP11-328L11.1, CLEC4A, RP3-437C15.1, AKR1C7P, EIF1P5, IPO7P1, RP11-249C24.12, RP11-77K12.7, FAAH2, RP11-439K3.4, PABPC1P3, RP5-994D16.12, CH17-262O2.2, RP11-307O1.1, TBCAP3, AF277315.13, TRAV13-1, TRGV3, ERI1, OR5K2, AC090154.1, RP3-403A15.1, EIF1P4, APOOP5,
CTB-88F18.3, CTD-2017D15.1, RFPL2, RP11-454H13.1, RP11-490K7.4, RAD1P2, RP11-504P24.5, QNG1, TRAV12-3, FRG1KP, RP11-640N20.1, TRAV26-1, NSRP1P1, RP11-270C12.3, AC010150.1, RP11-161H23.8, AC254995.1, ABHD17AP3, FMO4, PABPC1P5, RP4-612B18.3, SUMO1P1, CTD-3141N22.1, APOC2, IL27,
TRBV14, ELOCP32, UBBP3, AC087651.2, UBE2L4, RP11-91I11.1, RPL30P1, NIPA2P2, PDCD1, RPL7AP12, RPS29P13, RP11-164N20.2, NPIPA3, KB-1410C5.4, OFD1P13Y, RP11-537I16.2, ZNF8-ERVK3-1, HPCAL4, TRAJ26, PDCD10, DYNLL1P6, FXYD7, KRTCAP3, COX4I1P2, CCNT2P1,
CLECL1, AC073551.1, MISFA, CTA-242H14.1, AC208162.1, AC225828.1, AC254847.1, NAP1L4P1, H2BW1, AC011816.1, TRAJ53, HIF1AP1, CXorf65, NPM1P22, NACAP8, RP11-490D19.8, RP11-496H1.1, MRPL37P1, ALK, ATP13A5, AC006445.6, NDUFB4P9, KRASP1, SYF2, EEF1A1P39,
RP11-187E13.3, RP11-108B14.4, CDC42P6, HPGDS, RPL23AP58, RP11-753C18.8, RP11-451M19.2, RP11-478C6.4, AC105052.1, OTOG, CD1C, HSBP1P2, CYCSP55, IMMP1L, RP11-30K9.7, MTRES1, MRPS31P4, CTB-31N19.4, ALG10, FGF21, RP11-767N6.2, RP11-259P15.1, IGSF22, RP11-178C3.6, CCL15,
LRRFIP1P1, RP11-216N21.1, RP11-356M17.1, C10orf143, AL353898.1, RPL36AP6, ZNF101P2, ABCG5, RP11-511B7.1, CHUK, AC068831.11, TSPAN32, CCDC28A, RP11-365O16.1, CRIP1P2, OR10AE3P, SPNS3, RP11-112N19.1, HLA-DRB6, MICOS10P2, HSPE1P18, RP4-539M6.18, RP11-209A2.1, RP11-829H16.5, DDX18,
RP11-686D22.6, FCER1A, RPL12P30, YWHAZP6, S100A8, FPR2, RP11-402J7.2, RP11-344N17.11, CYP4F30P, RP11-193F5.4, GRPEL1, RPL21P41, RP11-889L3.4, RP3-481F12.1, RP5-1189B24.1, CELA2A, RPL35AP19, AMZ2P2, GTF2IRD1P1, ZC3H15, AF165138.7, CYCSP46, RP11-654E17.2, C9orf50, RP11-436J20.1,
RPS26P34, RP11-730A19.7, RP13-228J13.6, TRAF6P1, RP11-162A23.5, RP11-666A8.11, TRAV18, TIMM17BP1, RP11-206L10.8, RPL35P9, RP11-25H11.1, CRADD, ARSF, RP11-175I6.1, SMIM1, RP3-399J4.2, SNRPEP7, RPL21P40, SPTLC1P5, RP4-736I12.1, ELOCP18, RPS3AP1, SGPP2, TIGIT, RPS8P6,
OR8S1, PAX3, SNRPGP1, BATF3, RPL23AP1, VWA7, RP13-824C8.2, TMEM210, HSD17B7P2, UGT2B15, RP11-255I10.1, SIRPB3P, SH2D1A, RPL17P1, RP5-890O15.3, FABP5P11, RP11-33I11.3, ARMC8P1, SMPD4P1, GPR171, TAGAP, PTENP1, RP11-212D19.4, RP3-522D1.2, RP11-457K10.2,
AL355480.3, CYP2F1, HMGB1P22, SEPTIN7P3, RPSAP50, FRG1GP, TBX21, CTD-2182N23.1, RPL29P25, CFAP52, RPL7P54, RP11-104C4.6, LTB, CTLA4, RPL21P107, AC096649.1, RP11-321A17.3, LCT, CCL19, RHCE, CXCR3, RIOK1, ZBTB2, AL138479.3, RP11-364B6.2
